# Cancer stem cell, Undefined, Head and neck squamous cell carcinoma

Organism: Homo sapiens
Source: CellMarker 2.0
Tissue: Undefined
Condition: Head and neck squamous cell carcinoma

Marker genes (1):
- CD44 (CD44 molecule (IN blood group)): experiment (PMID 32206093)

Papers: Widespread expression of Sonic hedgehog (Shh) and Nrf2 in patients treated with cisplatin predicts outcome in resected tumors and are potential therapeutic targets for HPV-negative head and neck cancer. Therapeutic advances in medical oncology 2020 (PMID 32206093)
